# Abnormal skeletal muscle morphology

Organism: Homo sapiens
Source: Human Phenotype Ontology gene annotations
Further genes annotated only to more specific terms: 2021

A structural abnormality of a skeletal muscle.

Genes with this phenotype in their diseases (3):
- B2M (beta-2-microglobulin): Variant ABeta2M amyloidosis (ORPHA:314652, occasional)
- MYMX (myomixer, myoblast fusion factor): Carey-Fineman-Ziter syndrome 2 (OMIM:619941, 2/2)
- RYR1 (ryanodine receptor 1): Congenital multicore myopathy with external ophthalmoplegia (ORPHA:98905, frequent)

Identifier: HP:0011805
Synonyms: Abnormal muscle morphology; Abnormality of muscle morphology; Abnormally shaped muscle; Issue with muscle structure
Parent terms: is a Abnormality of the musculature
Child terms with annotated genes: Myopathy (351); Decreased muscle mass (64); Rhabdomyolysis (47); Skeletal muscle atrophy (594); Muscular dystrophy (80); Generalized muscular appearance from birth (2); Firm muscles (2); Calcinosis (11); Abnormal muscle fiber morphology (311); Abnormal mitochondria in muscle tissue (49); Increased intramuscular fat (2); Abnormal appendicular muscle morphology (682); Intramuscular hematoma (8); Fatty replacement of skeletal muscle (52); Abnormality of muscle size (263); Skeletal muscle fibrosis (2); Muscle eosinophilia (1); Abnormal muscle tissue metabolite concentration (66); Joint contracture (904); Muscle hemorrhage (1); Abnormal axial muscle morphology (610); Myositis (46); Muscular edema (1)
